Organism: Mus musculus
Source: miEAA, GO Annotations indirect mature

microRNAs (438):
mmu-miR-3085-3p, mmu-miR-421-3p, mmu-miR-93-5p, mmu-miR-484, mmu-miR-3473d, mmu-miR-3969, mmu-miR-3075-5p, mmu-miR-203-3p, mmu-miR-100-5p, mmu-miR-294-5p, mmu-miR-146a-5p, mmu-miR-99b-5p, mmu-miR-126a-3p, mmu-miR-1894-5p, mmu-miR-3095-5p, mmu-miR-532-5p, mmu-miR-466b-3p, mmu-miR-129-5p, mmu-miR-3068-5p, mmu-miR-3074-1-3p, mmu-miR-202-3p, mmu-miR-30a-5p, mmu-miR-466c-5p, mmu-miR-3065-5p, mmu-miR-3475-3p,
mmu-miR-129-2-3p, mmu-miR-1897-5p, mmu-miR-712-5p, mmu-miR-694, mmu-let-7a-5p, mmu-miR-292a-5p, mmu-miR-704, mmu-miR-135a-5p, mmu-miR-148b-3p, mmu-miR-539-3p, mmu-miR-205-5p, mmu-miR-22-3p, mmu-miR-1948-3p, mmu-miR-3078-5p, mmu-miR-425-5p, mmu-miR-543-3p, mmu-miR-713, mmu-miR-466l-3p, mmu-miR-295-5p, mmu-miR-3473c, mmu-miR-703, mmu-miR-466f, mmu-miR-669g, mmu-miR-451a, mmu-miR-133a-3p,
mmu-miR-376b-3p, mmu-miR-877-5p, mmu-miR-145a-5p, mmu-miR-183-5p, mmu-miR-362-3p, mmu-miR-693-5p, mmu-miR-208a-3p, mmu-miR-150-5p, mmu-miR-34a-3p, mmu-miR-592-5p, mmu-miR-186-5p, mmu-miR-20b-5p, mmu-miR-429-3p, mmu-miR-92a-3p, mmu-miR-5130, mmu-miR-3108-5p, mmu-miR-122-5p, mmu-miR-327, mmu-miR-18b-5p, mmu-miR-5119, mmu-miR-504-5p, mmu-miR-344b-3p, mmu-miR-127-3p, mmu-miR-466n-5p, mmu-miR-138-5p,
mmu-miR-223-3p, mmu-miR-3473a, mmu-miR-412-3p, mmu-miR-410-3p, mmu-miR-3112-5p, mmu-miR-3097-3p, mmu-miR-143-5p, mmu-miR-344c-3p, mmu-miR-3101-5p, mmu-miR-124-5p, mmu-miR-539-5p, mmu-miR-466h-5p, mmu-miR-322-5p, mmu-miR-335-3p, mmu-miR-499-5p, mmu-miR-339-5p, mmu-miR-3082-5p, mmu-miR-106b-5p, mmu-miR-5046, mmu-miR-137-3p, mmu-miR-466p-3p, mmu-miR-182-5p, mmu-miR-653-5p, mmu-miR-669b-5p, mmu-miR-882,
mmu-miR-490-3p, mmu-miR-203-5p, mmu-miR-27a-3p, mmu-miR-384-3p, mmu-miR-1960, mmu-miR-181a-5p, mmu-miR-369-3p, mmu-miR-1839-5p, mmu-miR-335-5p, mmu-miR-3064-3p, mmu-miR-181d-5p, mmu-miR-3963, mmu-miR-491-5p, mmu-miR-329-3p, mmu-miR-344-3p, mmu-miR-3471, mmu-miR-3087-3p, mmu-miR-669k-3p, mmu-miR-20a-5p, mmu-miR-497a-5p, mmu-miR-466n-3p, mmu-miR-465b-5p, mmu-miR-26b-5p, mmu-miR-706, mmu-miR-16-5p,
mmu-miR-466k, mmu-miR-680, mmu-miR-669c-3p, mmu-miR-466a-5p, mmu-miR-717, mmu-miR-1903, mmu-miR-876-5p, mmu-miR-466d-5p, mmu-miR-705, mmu-miR-7a-5p, mmu-miR-146a-3p, mmu-miR-5098, mmu-miR-207, mmu-miR-143-3p, mmu-miR-1896, mmu-miR-21a-5p, mmu-miR-10a-5p, mmu-miR-3084-3p, mmu-miR-5133, mmu-miR-669h-3p, mmu-miR-208a-5p, mmu-miR-152-3p, mmu-miR-3103-3p, mmu-miR-136-5p, mmu-miR-128-3p,
mmu-miR-493-3p, mmu-miR-384-5p, mmu-miR-18a-5p, mmu-miR-3971, mmu-miR-188-3p, mmu-miR-34a-5p, mmu-miR-298-5p, mmu-miR-140-3p, mmu-miR-125b-5p, mmu-miR-467f, mmu-miR-338-5p, mmu-miR-141-3p, mmu-miR-465c-5p, mmu-miR-503-5p, mmu-miR-23b-3p, mmu-miR-302c-3p, mmu-miR-672-3p, mmu-miR-323-3p, mmu-miR-544-3p, mmu-miR-1971, mmu-miR-350-3p, mmu-miR-130a-3p, mmu-miR-1933-3p, mmu-miR-582-5p, mmu-miR-452-5p,
mmu-miR-375-3p, mmu-miR-101c, mmu-miR-5101, mmu-miR-342-3p, mmu-miR-142a-3p, mmu-miR-682, mmu-miR-291b-3p, mmu-miR-1195, mmu-miR-133a-5p, mmu-miR-871-5p, mmu-miR-669d-5p, mmu-miR-1907, mmu-miR-27b-3p, mmu-miR-467g, mmu-miR-130b-3p, mmu-miR-3057-3p, mmu-miR-466e-5p, mmu-miR-5112, mmu-miR-5107-5p, mmu-miR-216a-5p, mmu-miR-29b-3p, mmu-miR-466c-3p, mmu-miR-149-5p, mmu-miR-1943-5p, mmu-miR-544-5p,
mmu-miR-1192, mmu-miR-1955-5p, mmu-miR-466m-3p, mmu-miR-302a-3p, mmu-miR-297a-5p, mmu-miR-742-3p, mmu-miR-546, mmu-miR-509-5p, mmu-miR-346-5p, mmu-miR-1946a, mmu-miR-146b-5p, mmu-miR-190a-5p, mmu-miR-675-3p, mmu-miR-466f-3p, mmu-miR-466i-5p, mmu-miR-377-3p, mmu-miR-450b-3p, mmu-miR-466d-3p, mmu-miR-690, mmu-miR-3062-5p, mmu-miR-380-3p, mmu-miR-494-3p, mmu-miR-291a-3p, mmu-miR-466a-3p, mmu-miR-132-3p,
mmu-miR-210-3p, mmu-miR-449a-5p, mmu-miR-30d-5p, mmu-miR-500-3p, mmu-miR-1954, mmu-miR-344g-3p, mmu-miR-204-5p, mmu-miR-466b-5p, mmu-miR-3090-3p, mmu-miR-687, mmu-miR-3082-3p, mmu-miR-3071-5p, mmu-miR-743b-3p, mmu-miR-27a-5p, mmu-miR-3064-5p, mmu-miR-363-5p, mmu-miR-338-3p, mmu-miR-361-5p, mmu-miR-1187, mmu-miR-200b-3p, mmu-miR-615-3p, mmu-miR-1198-5p, mmu-miR-466o-3p, mmu-miR-450b-5p, mmu-miR-669m-5p,
mmu-miR-3067-5p, mmu-miR-155-3p, mmu-miR-155-5p, mmu-miR-1953, mmu-miR-669m-3p, mmu-miR-144-3p, mmu-miR-542-3p, mmu-miR-3100-5p, mmu-miR-466g, mmu-miR-212-5p, mmu-miR-3061-3p, mmu-miR-2861, mmu-miR-7b-5p, mmu-miR-297b-5p, mmu-miR-302b-3p, mmu-miR-466i-3p, mmu-miR-3470b, mmu-miR-23b-5p, mmu-miR-691, mmu-miR-467h, mmu-miR-30c-5p, mmu-miR-5108, mmu-miR-30b-5p, mmu-miR-17-5p, mmu-miR-294-3p,
mmu-miR-709, mmu-miR-1199-5p, mmu-miR-466q, mmu-miR-185-5p, mmu-miR-665-3p, mmu-miR-106a-5p, mmu-miR-302d-3p, mmu-miR-1983, mmu-miR-126a-5p, mmu-miR-301b-3p, mmu-miR-214-3p, mmu-miR-139-5p, mmu-miR-5125, mmu-miR-29b-1-5p, mmu-miR-3968, mmu-miR-883a-5p, mmu-miR-2183, mmu-miR-467e-5p, mmu-miR-200a-3p, mmu-miR-3088-3p, mmu-miR-1264-3p, mmu-miR-511-3p, mmu-miR-134-5p, mmu-miR-320-3p, mmu-miR-1191a,
mmu-miR-23a-3p, mmu-miR-1969, mmu-miR-497b, mmu-miR-696, mmu-miR-124-3p, mmu-miR-669e-5p, mmu-miR-125b-1-3p, mmu-miR-3059-5p, mmu-miR-3572-3p, mmu-miR-10b-5p, mmu-miR-291b-5p, mmu-miR-15a-5p, mmu-miR-194-5p, mmu-miR-33-5p, mmu-miR-125a-5p, mmu-miR-1938, mmu-miR-759, mmu-miR-3074-5p, mmu-miR-129-1-3p, mmu-miR-297b-3p, mmu-miR-29c-3p, mmu-miR-224-5p, mmu-miR-101a-3p, mmu-miR-5113, mmu-miR-376a-3p,
mmu-miR-669f-3p, mmu-miR-511-5p, mmu-miR-324-3p, mmu-miR-466m-5p, mmu-miR-99a-5p, mmu-miR-344f-3p, mmu-miR-3089-5p, mmu-miR-669n, mmu-miR-7a-1-3p, mmu-miR-344f-5p, mmu-miR-381-3p, mmu-miR-466e-3p, mmu-miR-1927, mmu-miR-721, mmu-miR-202-5p, mmu-miR-340-5p, mmu-miR-105, mmu-miR-758-3p, mmu-miR-568, mmu-miR-470-5p, mmu-miR-343, mmu-miR-2136, mmu-miR-296-5p, mmu-miR-206-3p, mmu-miR-455-3p,
mmu-miR-200c-3p, mmu-miR-590-3p, mmu-miR-3110-5p, mmu-miR-29a-3p, mmu-miR-677-5p, mmu-miR-297c-5p, mmu-miR-145b, mmu-miR-101b-3p, mmu-miR-125b-2-3p, mmu-miR-217-5p, mmu-miR-31-5p, mmu-miR-804, mmu-miR-301a-3p, mmu-miR-1249-3p, mmu-miR-5129-5p, mmu-miR-290a-5p, mmu-miR-26a-5p, mmu-let-7b-5p, mmu-miR-291a-5p, mmu-miR-466l-5p, mmu-miR-15b-5p, mmu-miR-24-3p, mmu-miR-19a-3p, mmu-miR-34b-5p, mmu-miR-219a-5p,
mmu-miR-683, mmu-miR-466p-5p, mmu-miR-764-3p, mmu-miR-7a-2-3p, mmu-miR-501-3p, mmu-miR-692, mmu-miR-9-5p, mmu-miR-3060-3p, mmu-miR-34c-5p, mmu-miR-374b-5p, mmu-miR-760-3p, mmu-miR-465a-5p, mmu-miR-362-5p, mmu-miR-331-5p, mmu-miR-1964-5p, mmu-miR-1b-5p, mmu-miR-344d-3p, mmu-miR-28c, mmu-miR-466o-5p, mmu-miR-3061-5p, mmu-miR-295-3p, mmu-miR-296-3p, mmu-miR-195a-5p, mmu-miR-434-3p, mmu-miR-875-5p,
mmu-miR-541-5p, mmu-miR-188-5p, mmu-miR-216b-5p, mmu-miR-148a-3p, mmu-miR-370-3p, mmu-miR-300-3p, mmu-miR-181c-5p, mmu-miR-5127, mmu-miR-3057-5p, mmu-miR-1930-5p, mmu-miR-344e-3p, mmu-miR-140-5p, mmu-miR-452-3p, mmu-miR-1981-5p, mmu-miR-467d-5p, mmu-miR-1a-3p, mmu-miR-468-3p, mmu-miR-467c-5p, mmu-miR-181b-5p, mmu-miR-211-5p, mmu-miR-495-3p, mmu-miR-3098-5p, mmu-miR-674-5p, mmu-miR-1897-3p, mmu-miR-743a-3p,
mmu-miR-5135, mmu-miR-5104, mmu-miR-466j, mmu-miR-208b-3p, mmu-miR-28b, mmu-miR-433-3p, mmu-miR-684, mmu-miR-19b-3p, mmu-miR-5114, mmu-miR-30e-5p, mmu-miR-325-3p, mmu-miR-3105-3p, mmu-miR-378a-3p

microRNA set: chromatin binding (GO:0003682)
